slow muscle cell migration
Danio rerio, FishEnrichr library Phenotype GeneRIF

Set type: genes linked to the term through PubMed papers that mention both

Genes (9):
akap12b, alcama, alcamb, cap1, cdh2, cxcl12a, fgf8a, lbx2, prdm1a
